Disease: Cystic fibrosis
Species: Homo sapiens
Database: Orphanet rare diseases and associated genes
Description: A rare, genetic pulmonary disorder characterized by sweat, thick mucus secretions causing multisystem disease, chronic infections of the lungs, bulky diarrhea and short stature.
Identifier: ORPHA:586
Parent terms: is a Rare pancreatic disease; is a Genetic biliary tract disease; is a Rare genetic respiratory disease; is a Genetic pancreatic disease; is a Rare genetic disorder with obstructive azoospermia; is a Rare biliary tract disease; is a Rare pulmonary disease; is a Rare disorder with obstructive azoospermia; is a Rare disorder potentially indicated for liver transplant; is a Rare disorder potentially indicated for lung transplant

Associated genes (19):
- CEACAM3 (CEA cell adhesion molecule 3): modifying germline mutation, PMID:20047061
- CEACAM6 (CEA cell adhesion molecule 6): modifying germline mutation, PMID:20047061
- CFTR (CF transmembrane conductance regulator): disease-causing germline mutation(s) (loss of function), PMID:22214395
- CLCA4 (chloride channel accessory 4): modifying germline mutation, PMID:23073314
- DCTN4 (dynactin subunit 4): modifying germline mutation, PMID:22772370
- EDNRA (endothelin receptor type A): modifying germline mutation, PMID:20028935
- GCLC (glutamate-cysteine ligase catalytic subunit): modifying germline mutation, PMID:16690975
- GSTM3 (glutathione S-transferase mu 3): modifying germline mutation, PMID:28289476
- HFE (homeostatic iron regulator): modifying germline mutation, PMID:30291871
- HMOX1 (heme oxygenase 1): modifying germline mutation, PMID:28289476
- KCNN4 (potassium calcium-activated channel subfamily N member 4): modifying germline mutation, PMID:29915289
- MIF (macrophage migration inhibitory factor): modifying germline mutation, PMID:16179637
- SERPINA1 (serpin family A member 1): modifying germline mutation, PMID:19738092
- SLC11A1 (solute carrier family 11 member 1): modifying germline mutation, PMID:28756021
- SLC26A9 (solute carrier family 26 member 9): modifying germline mutation, PMID:28756021
- SLC6A14 (solute carrier family 6 member 14): modifying germline mutation, PMID:28756021
- SLC9A3 (solute carrier family 9 member A3): modifying germline mutation, PMID:28756021
- STX1A (syntaxin 1A): modifying germline mutation, PMID:23572023
- TGFB1 (transforming growth factor beta 1): modifying germline mutation, PMID:18424453
